microRNA set: MAK16
Species: Homo sapiens
Database: miEAA, NPInter mature

microRNAs (68):
hsa-miR-100-3p hsa-miR-103a-2-5p hsa-miR-106a-3p hsa-miR-106b-3p hsa-miR-107 hsa-miR-129-5p hsa-miR-1290 hsa-miR-130a-3p hsa-miR-148a-3p hsa-miR-148b-3p hsa-miR-17-3p hsa-miR-183-3p hsa-miR-186-3p hsa-miR-20a-3p hsa-miR-20b-3p hsa-miR-2115-3p hsa-miR-214-3p hsa-miR-224-5p hsa-miR-23a-3p hsa-miR-23b-3p hsa-miR-23c hsa-miR-26b-3p hsa-miR-296-3p hsa-miR-302a-3p hsa-miR-3074-3p
hsa-miR-3121-3p hsa-miR-3125 hsa-miR-320a-3p hsa-miR-320b hsa-miR-320c hsa-miR-320d hsa-miR-340-5p hsa-miR-361-3p hsa-miR-410-3p hsa-miR-4282 hsa-miR-4429 hsa-miR-4782-5p hsa-miR-493-5p hsa-miR-499a-3p hsa-miR-519a-3p hsa-miR-519b-3p hsa-miR-519c-3p hsa-miR-519d-3p hsa-miR-524-3p hsa-miR-525-3p hsa-miR-526b-3p hsa-miR-548a-5p hsa-miR-548b-3p hsa-miR-548c-3p hsa-miR-548d-3p
hsa-miR-548h-5p hsa-miR-548i hsa-miR-548j-5p hsa-miR-548n hsa-miR-548s hsa-miR-548t-5p hsa-miR-548w hsa-miR-559 hsa-miR-561-3p hsa-miR-582-3p hsa-miR-590-3p hsa-miR-630 hsa-miR-643 hsa-miR-657 hsa-miR-668-3p hsa-miR-761 hsa-miR-93-3p hsa-miR-940
